# GO0015630 microtubule cytoskeleton

Organism: Mus musculus
Source: miEAA, miRWalk GO mature

microRNAs (26):
- mmu-let-7b-5p
- mmu-miR-101a-3p
- mmu-miR-122-5p
- mmu-miR-124-3p
- mmu-miR-136-5p
- mmu-miR-149-5p
- mmu-miR-15a-5p
- mmu-miR-17-5p
- mmu-miR-181a-5p
- mmu-miR-181b-5p
- mmu-miR-223-3p
- mmu-miR-24-3p
- mmu-miR-26a-5p
- mmu-miR-297a-5p
- mmu-miR-301b-3p
- mmu-miR-30e-5p
- mmu-miR-324-3p
- mmu-miR-340-5p
- mmu-miR-34b-5p
- mmu-miR-362-5p
- mmu-miR-425-5p
- mmu-miR-541-5p
- mmu-miR-709
- mmu-miR-758-3p
- mmu-miR-7b-5p
- mmu-miR-9-5p
